Organism: Xenopus laevis
Source: Alliance of Genome Resources disease annotations
Evidence codes: IEA electronic annotation

Associated genes (2):
- ezh2.L (enhancer of zeste 2 polycomb repressive complex 2 subunit L homeolog): implicated via orthology, IEA based on EZH2 (Hsa)
- ezh2.S (enhancer of zeste 2 polycomb repressive complex 2 subunit S homeolog): implicated via orthology, IEA based on EZH2 (Hsa)

Disease: Weaver syndrome
A syndrome that is characterized by prenatal and postnatal overgrowth, accelerated osseous maturation, characteristic craniofacial appearance, and developmental delay and has material basis in heterozygous mutation in the EZH2 gene on chromosome 7q36.
Identifier: DOID:14731
Synonyms: camptodactyly-overgrowth-unusual facies syndrome; EZH2-RELATED DISORDER; Weaver-like syndrome; Weaver-Smith syndrome; Weaver-Williams syndrome; WSS
Parent terms: is a congenital hypothyroidism; is a autosomal dominant disease; is a Congenital Hand Deformities; is a Multiple Abnormalities; is a Craniofacial Abnormalities
